# NANOG (Nanog homeobox) (part 1 of 6)

Organism: Homo sapiens
Source: GTRD 20.06
Method: at least one ChIP-seq meta-cluster of the factor in the promoter, -1000 to +100 bp from the transcription start site

Bound genes (17907):
ERCC6L2 ATP6V1F RNU4-72P ENSG00000229595 SOCS3-DT CDKN1C PIM1 ZYG11A SETD5 LOC105369167 CCDC81 SYT4 AL031274.1 ACP7 RAB3D ENSG00000277311 ENSG00000271576 ENSG00000247735 LINC00853 RALYL ENTPD5 AL137802.2 HECW1 SLC41A3 MAP2K1
ESRP2 MTHFR RPL4 PPP1R3C ULK4 LSM10 USP1 NGEF CLEC2D ARMC6 CELF3 CATSPERD HINT3 KANK3 LMNTD2 MYO1D LSM1 LOC124902860 SPRING1 WDR81 AC007637.1 AC048341.2 ARPC1BP1 H2BC7 SCNN1A
PPARGC1B AIP CHM HNRNPU ZNF280D MIR4311 PIGA ENSG00000231920 LOC124900430 ENSG00000115239 AC025580.3 EME1 SEPTIN7P2 GUF1 CSMD1 RAPH1 CWH43 TBX18 AC135048.2 SMARCB1 SNRPA1 PEMT DYRK3 C10orf90 KIF21B
ENSG00000247199 GSTM4 CT62 ISCA1 H2AC21 HSPA6 FGFR1OP2 PIK3R3 CBX1 GSN-AS1 PAQR4 CDHR1 TIMM17A TMEM200A AC097532.2 TMC4 AC010857.1 CHD4 AL139412.1 C16orf89 NLGN1-AS1 LHX1-DT EIF4EBP3 AC090150.2 DCAF16
FAM131A KIAA0586 ENSG00000228393 GSTA4 DCK CLEC4GP1 PANK3 PFKFB2 KCNAB3 S100A11 METTL5 LOC107986453 LINC02716 ENSG00000257379 NFATC2IP HSPA4 NAA35 AC027801.1 TRGV8 CFAP61 AC003982.1 AC009812.1 TSPAN10 COL2A1 ABHD12
ENSG00000184012 SNHG32 AC002128.2 DMTN ENSG00000229715 KCTD7 LCMT1 USP12 SLIT2 ENSG00000159216 ENSG00000279608 GPR37L1 ST6GALNAC5 NCKAP5L GIGYF2 DNAJB14 RBM15 GSTM3 AC016405.1 KTN1 NR4A3 SPICE1 DRC7 MIR1203 OLIG3
PRDM6 CD151 CDH6 CWF19L1 HLA-DQB2 BRWD1 EHHADH HOXB6 AC024267.6 HOXA6 GNA14 ENSG00000234206 ENSG00000280035 BATF2 ARMC10 ENSG00000227486 ENSG00000267699 ARL16 HOXB1 RGS14 SYNCRIP ENSG00000260404 B2M ENSG00000251685 COSMOC
LRRN1 ENSG00000232554 PELI3 AMZ2P1 ZZZ3 ENSG00000250344 ENSG00000251301 TRBV13 C8orf88 PTRHD1 TMEM128 LINC01224 SH3GLB1 AL627171.1 ENSG00000214222 VPS51 CENPS-CORT PSMD9 SEC16A RPL14 AP003385.3 PRXL2B GNB5 LOC105372321 MIR4803
LOC124900197 ENSG00000261067 ARHGEF1 LRRC49 ABI2 MAP4K1 PXYLP1 COL27A1 RASSF1 ARHGEF11 ZNF879 VPS33B-DT PSME3 GFI1B AL356421.2 MPP4 CCDC66 SNAPC4 DGKG MAPKAPK5 AF106564.1 RPL39 LINC02733 TOLLIP-DT ACYP2
CCDC91 ISYNA1 PARP3 BEND6 SYT16 MEF2C-AS2 PIP4K2C TONSL ENSG00000270269 SPCS2 XRCC2 ACY1 INO80B-WBP1 GORASP2 TAB3 RPL10 SHH AP006295.1 SPAG7 SPAG17 RASA1 NUBP2 CERS6-AS1 SUN1 PCDH9
LOC105376805 LSM6 CSE1L ENSG00000204055 HLA-DQA1 EMC9 FXN CASP3 IZUMO1 BICD1-AS1 CISD3 CCDC51 SAE1 UBL5 SORBS2-AS1 CEBPA STXBP5L SMARCAD1 DDX1 ITGA1 CAP2 WARS2 ARG1 ENSG00000272410 ENSG00000256661
TEK ZNF773 ZFHX4 UQCC1 PLAAT5 AC074032.1 TMEM69 ATP6V0C RIC1 SCN9A FLCN SHOX2 RPL31P25 COX10 ENSG00000254553 RBM14 ENSG00000259235 TAS2R62P SLC25A12 SPCS1 COPE FZD4-DT PNCK LEPROTL1 SESN2
DEGS1 SUPV3L1 TOM1L1 BUD13-DT ALB MIR4764 NLGN1 SH3RF2 PI4KB ZXDC APEX1 AC093503.1 H3-3B ENSG00000259319 MT-TG ENSG00000235051 AC004156.1 COQ10B NAP1L5P1 FRS3 UHMK1 AP005202.1 VGLL3 CDC42EP3 SLC9A7P1
ZPR1 NCAM1-AS2 LINC01206 NRAS STAG1 RMP24 TOMM6 MBIP DRC11 PPP6C BRI3 RNU1-142P AC004946.2 BANCR CALCA CFAP69 PPP1R11P2 NBPF12 ZFP3-DT TP53INP1 CDC123 ZNF229 GLUD1 FOXN2 PI4KA
ENSG00000230201 MDC1 RN7SL473P PCNX3 DCAKD ENSG00000261220 UHRF1 GAS2 AGAP3 ENSG00000272104 ENSG00000227543 MIR4479 ADAM17 CDKL1 NSD3 EMC1 CCDC86 TPK1 ADAMTS16-DT ENSG00000254583 ENSG00000230185 ENSG00000236437 TMEM14B ENSG00000270745 PRSS16
SPHK1 CACTIN ZNF33B PIGG PEX39 ZNF141 RRP15 INPPL1 ENSG00000230338 CYLD-AS1 AP3S2 HSPA1L SGTB ZNF678 FIZ1 CABYR LINC00210 SNRPG AC121757.1 PBK ENSG00000223745 VPS13D FBRSL1 H1-3 HSF5
MAP9 ATG16L2 NME2 MSRA LINC00491 EYA1 Z97198.1 ATG12 H2BC27P CRISP2 TSC22D1-AS1 CTDSPL2 COG5 ENSG00000226803 B3GALNT2 SATB2-AS1 OPA1 PON2 PNMA1 MKLN1 KRTAP5-14P KDM5C RSPH3 ENSG00000261002 BMAL1
SLC7A11-AS1 RNU6-9 FGF2 ENSG00000277830 GFAP CNTRL AP002433.1 BCDIN3D-AS1 CABCOCO1 ZNF460 CD9 DHX35 TRAV17 MIR4733HG LRCH3 SCLY TMPO MIR1302-3 CCDC6 BAIAP2L1 RANBP6 NFASC LOC105372753 TMEM185B COPS2
UBLCP1 CIMIP5 LSM5 RNY4 MID1IP1 URI1 TMEM212 MIR371A SLC35E3 LINC01635 AHCYL2 ENSG00000228791 GRAMD4 ENSG00000225701 MIR4281 ENSG00000267191 HSPA1B TTC28-AS1 ALDH1B1 LINC03078 ENSG00000280607 LRRFIP1 SLC44A3-AS1 ZNF85 LINC01134
ENSG00000244649 ZNF559 ZNF649-AS1 FMNL2 AKTIP ENSG00000276528 DCUN1D4 UNC5D SLC17A5 ZNF354C CENPU ENSG00000260669 ATP13A4 KLF15 SLC25A53 ENSG00000270412 SLC26A6 SETMAR ESRRB TRAF2 ENSG00000226900 RNU4-31P PPIF XPNPEP1 KLF6
GPANK1 SGMS2 DAAM1 AL596244.1 CAPN14 STAM-DT GLG1 USP16 EIF3F LSM14B GPR137B ZFPL1 AC092925.1 MRPL27 AC026202.3 ENSG00000254456 AC006148.1 NBPF11 MYT1L DPP10 MDFIC2 CACTIN-AS1 NEIL3 ACSS1 RNU1-103P
CGGBP1 SUSD1 PPP1R18 ELP1 PHAX SBDS ICMT RPUSD2 AP004609.1 ENSG00000254635 EIF2B1 ENSG00000280168 PAK3 TG MYCL GDF9 TRMT1 ENSG00000257155 ENSG00000231566 CDC42P1 RYR3-DT CRELD2 ASAP3 ENSG00000279602 MOB1B
PSPC1 BFSP1 LINC02282 CDPF1 DGAT2 ENSG00000279692 DUSP14 AFG2A ATAD5 DHCR7 BMP3 ZNF548 PARGP1 ST3GAL3 FBXO33 ENSG00000274798 MBLAC2 CYBC1 AZIN2 SCIN AL137802.1 TLE3 BZW2 RPS7 ARMH1
RPA3 TTC16 HDGFL3 TOR2A NPY2R SINHCAF HIGD2A AC015726.2 SERPINB6 SRR UGT3A1 TNPO2 SSR4 MEDAG TBCEL PNRC1 OXA1L-DT APPL1 PSMD13 CYP4F26P TTC21B IER5 AC126175.2 REXO1 RPS18
LINC02730 ENSG00000272195 PNPLA3 APEX2 RPL21P50 LRRC59 RANBP17 ENSG00000203546 C12orf60 EPCAM ENSG00000231622 AP001160.3 CLP1 JMY ENSG00000227110 PACRGL MUC12-AS1 CRELD1 CNOT2 ENSG00000227179 H2AC4 FOXP4-AS1 POLR2M ENSG00000187481 ENSG00000156273
PARK7 METRN ARHGEF6 ORC3 ENSG00000278995 PRPF8 NCOA4 DIRC3 ZNF217 COMMD9 ARTN LRRC37A17P AC006157.1 APOBEC3B LINC01852 ENSG00000214646 SPTSSB CELSR2 LOC105369885 MED1 RN7SL774P KDM8 TYW2 LMLN EDF1
ENSG00000263082 CCDC174 SNHG25 BCL7B AC004975.2 ZMIZ1 ASPH PREX2 PSMD1 ZNF529-AS1 ITGB8-AS1 RITA1 ENSG00000186184 CXCL3 AC009133.4 ENSG00000259196 NKAIN4 NAA40 PTX3 CACYBPP3 ANKRD35 EMILIN3 CLPTM1 C7orf57 NLGN2
MT-RNR2 RNA5SP137 PLAT ARID3A DEPDC1B SAMD4B DLGAP1 TMBIM1 NUP107 GUCY1A1 STAMBP CCS POT1 PDLIM7 ENSG00000230161 ENSG00000228643 USP15 ENSG00000261239 MNT ENSG00000225506 LINC01128 PPP1R3B SMNDC1 AKR1A1 ENSG00000204860
SRSF6 PSEN2 MPP2 ALAS1 ENKD1 IQCB1 ZNF2 HERPUD2-AS1 COQ3 STOX2 KBTBD2 MLLT3 ADPGK IRGQ PTPN23-DT C11orf68 ENSG00000267740 FAM229A TMEM229A ENSG00000249741 TLK1 ENSG00000260274 MCM3AP-AS1 ENSG00000254929 TAPT1
MVK CT75 RNF24 SIN3B ENSG00000267416 SLC4A5 AC126773.6 MAP3K7 AC145285.3 AP001107.5 UTP15 INKA2-AS1 NDUFS3 DLGAP5 NELL2 ENSG00000279650 SAP30L-AS1 DCLRE1A MIR3166 INO80E ANKRD49 ZNF747 ENSG00000227487 EXD3 IL23A
ENSG00000233243 ENSG00000280734 MESP1 TMX4 HEIH UFSP1 TSPAN33 LINC01583 CCNB2 ZNF337 GPSM1 ENSG00000275625 PLEKHA6 MYO15B SIPA1L1 HCG27 MT-ND5 PM20D1 RPL10P15 TP53BP2 R3HDM2-DT EHD3 USP33 MAGI3 ENSG00000271959
PAGR1 C17orf75 DPH2 HPS1 ENSG00000277653 RNF139-DT ENSG00000279752 SERP1 MUC6 RPL23AP8 NSUN3 GAS7 AC104187.1 RGS7 ERGIC2 ADAM12 GIT2 AC002480.2 DBT GABARAPL2 ASCC2 TRBVB FJX1 PYGL PPM1L
LOC100421622 OAZ1 ACSF3 ENSG00000237453 NIT1 BICRAL ENSG00000270997 AC239800.2 KLHL6-AS1 KLHL8 PALLD DMWD FLOT1 DSC3 H4C1 PABIR3 ALDOC FAM240B CEACAM1 LOC105373496 ENSG00000230021 UBE2L6 RNU4-60P LOC124904795 PIR
UBC COG4 ZC4H2 PJVK CCZ1P1 UNC5B-AS1 REEP3 NMBR ENSG00000250979 ZEB2 LRRK2 ASIC3 C5orf34 ZNF451 SLC14A2 HK1 ENSG00000267147 RPL3 POLB AFF4 ANKRA2 TEDC1 RN7SL144P CSDE1 GPX2
TDRG1 RHCE CCM2L TEC HOXA11-AS SLC12A2 DIP2C FAM20B ZFYVE26 ELP2 AC005837.4 ENSG00000267986 CYB5R2 ZNF830 H2AC8 LINC00520 LACTB2-AS1 PFN3 CUL4B AOX1 LAMB3 TREX1 CCDC180 TGFBR3 ENSG00000253582
CABP1-DT CCDC194 PRPF40A LXN AC007223.1 ZNF468 AC074194.1 ENSG00000214369 ARHGAP19-SLIT1 CHRM1-AS1 ENSG00000241228 ALKBH2 ENSG00000257433 MTX2 GIPC1 ESRP1 ENSG00000229273 ANP32B GLRX3 C5orf22 TIMM23 RHOH HK2 LOC284798 EDRF1-DT
RBM5 IL6ST-DT AC009446.1 SERTAD1 PURA ZNF519 SLC7A5P1 ENSG00000179141 SLC16A2 AMBRA1 CREBBP ENSG00000273155 NOTCH1 ENSG00000245322 FAM228B FOXO3 TAGLN2 MCC LINC00269 TSSC4 PELP1 AC009560.1 RALGAPA1 SMARCD1 RPS4XP16
PACRG BAZ2B NUFIP1 PTHLH AL512288.1 ENSG00000233975 ENSG00000228288 LINC01531 RPL13AP26 RHD PRRC1 SLC5A7 DNAJC5 ERH DRD1 KPNA1 CBR4 FGF19 GPR75-ASB3 AC099508.2 GAPT UNCX ICAM3 NFE2L2 FOXH1
PSTK PLAAT3 ENSG00000270876 ENSG00000259784 GALC MIR574 ZNF767P FERMT1 ZDHHC12 SLC16A10 LINC00665 PLEKHD1 TXNRD1 DHRS4-AS1 DNAJC27-AS1 ENSG00000188002 INTS6 LINC01499 ENSG00000251569 LOC124900530 ENSG00000251526 TICRR RPL17-C18orf32 KIZ MARCHF11
TNFRSF1B ABCC1 ELAC1 ENSG00000239941 NICN1 ERP29 YWHAE ROBO2 IFI6 ENSG00000149557 MACC1 EID1 TMPOP2 TSPAN12 AIG1P1 MTHFD1L PGAM1P5 ID2 VWA1 RPEL1 LSM14A MEA1 LINC01409 NTM-AS3 LINC02180
CHMP5 PPP1R14A AC013480.1 MIR570 USP9X C3orf49 TROAP RNF207 AL138966.2 ENSG00000255513 POFUT1 ENSG00000236257 TLE2 ENSG00000225386 PHF11 RAD51AP1 SBDSP1 NEK8 LOC101929609 PRDM8-AS1 HMGB3 KRR1 LINC02872 CABLES2 TRAPPC2L
DELEC1 NDUFC2 NKIRAS2 ENSG00000258773 CEP164P1 IQSEC1 ANKRD37 EIF4H GRIK4 SGPL1 ENSG00000228918 HAUS2 HOOK3 RNF139 AC068675.1 GFER SLC66A1LP CBX3 ENSG00000245526 NXPE3 GALNT13 ALX1 KAT8 NEU3 PGRMC1
ENSG00000144785 AL513324.1 COPG2 LOC105377261 AL359979.1 GARS1P1 ENSG00000243620 HELZ2 MICOS13 SLC16A6 ENSG00000182912 ENSG00000274259 TLN1 ZFYVE19 STAT1 AL450992.1 RAB12 MIPEP UTP20 EMSY RPEP1 ENSG00000232504 ENSG00000230910 RMI2 SFTA2
RMND5B TRIM67-AS1 SNHG16 ABCG1 C1GALT1P3 ENAH VARS2 SLITRK4 MYOF RNU6-777P CTNNA1 CFAP91 AL357140.2 AC092162.2 COPS8-DT CEP70 TFIP11-DT DAGLA PRKACA LLGL1 PLCL2 UGCG NUDT22 ENSG00000279469 CABP1
ENSG00000239944 MINK1 ALG9 OGFOD2 HSD17B7 CDH10 DENND2D ENSG00000259088 ZFAND2B JAKMIP2 ZFAND3-DT NECAB1 CROCCP2 DLG3 WDR1 MLLT10 RN7SL784P RFFL ENSG00000249406 ENSG00000234282 CHAT ENSG00000273217 SIRT4 AL133304.1 AL354950.1
AFMID CFAP298 MECR TAS2R2 GTF2IRD1P1 BIK GCA AC074286.1 SNORD61 FOXI2 WHAMM LINC02851 NTRK2 TGIF2-RAB5IF NR5A2 NIN ENSG00000253893 TSTD3 ENSG00000224647 ZNF443 AC090527.3 PPATP1 DCTN1 NEUROD1 FOXA2
RAP2C HSD11B1-AS1 ACVRL1 MRPL24 AC023509.3 SNORA70J PIGV MCL1 ORAI1 REC8 AC008972.1 SLC7A8 DHRS4 VEPH1 DPP9 ENSG00000228590 TRBV8-1 THAP2 CASP6 RSBN1 SNORD49A DNAJA3 PLA2R1 GPM6B ATP5MGP3
HRK IFITM3 LIMK1 CALCRL ENSG00000251015 HMMR ENSG00000262587 AL035425.3 ACAD11 UQCRQ NRIP1 PPP1R12C ARL4D PARP6 NR4A1 UTRN LAMB1 OTUD6B GNPDA1 TRBJ2-2 GTPBP2 ENSG00000227141 ENSG00000270177 GAB1 OBI1
CDX1 EXOSC5 AC017083.1 ENSG00000213204 ZNF234 MIR4322 ZFAND3 SNRNP40 AP005432.1 B4GALNT3 ERBB3 SURF4 LRRTM1 GPATCH11 AC084018.2 PCOLCE AL163953.1 RBM33 ENSG00000232412 PRKCB ZIC3 UGT2B26P ATP6V1C1 SKIC8 ATG9B
C12orf42 MIAT RARG HNRNPH3 ACOT7 LOC101928499 AL591167.1 A1BG-AS1 AKAP13 WBP1 ZNF552 LINC01359 JKAMP SNAPC3 ENSG00000233797 DEDD2 PDYN-AS1 ASPHD1 RAB5A CNIH1 UBE2F RPL21P116 AL133387.1 TNFRSF8 H4C6
AC003009.1 GAPDH GON4L ENSG00000231764 ENSG00000273677 DDX42 SETX RPF2 ZNF146 ENSG00000272645 LINC02123 PAX2 SAYSD1 LINC01410 ENSG00000279799 LOC105371240 ENSG00000224713 ENSG00000249216 TMBIM4 ZNF692-DT AL359258.2 AL035427.1 LOC105372710 SCTR-AS1 DMAC2
ZNF107 ITFG2 OLFML1 FNBP1 TACR1 APOBEC3F RNF126 MAFG PHB2 LINC03040 ENSG00000267852 AC008572.1 TRIM56 DCDC2C ENSG00000236200 MIR519D TES ENSG00000267322 SMG8 UBE4A ERCC6L2-AS1 SOCS5 DKK1 PARD6A AFG1L
ABHD6 SLIT3 EBF3 TMUB2 FAM76A LINC02643 RNVU1-22 RNU6-397P ANXA4 GALNT9 LAP3 TBC1D9B MYRFL TBC1D23 DCP1A GSPT1 NOX4 NDUFA12 NTF3 ROR1-AS1 AL009181.1 AC090970.2 CAPN12 RNU7-159P SON
CALD1 TUBA4A TLR5 ENSG00000261635 RRAS2 MTCO1P45 AC091045.1 ENSG00000225039 C1QTNF3 ENSG00000238041 H2BC21 SH3BP5L GPR37 RPL32 DCUN1D5 THOC7 MAP3K7CL MEG3 DNAJB6 LINC00327 PHACTR4 ENSG00000249494 ENSG00000271616 ZFAND1 UBA7
CALM3 N4BP2L2 PKN1 IDH1-AS1 SOX30 STEAP1B-AS1 ONECUT2 ZNF134 FOXRED1 LINC00960 THAP8 SPPL2B SPTBN4 ENSG00000223398 E4F1 ENSG00000278877 RRAGA METTL16 APOLTP LINC01551 TRAV12-2 ATP2A2 DPP10-AS1 ISG20L2 PIGO
ENSG00000265028 ADAM29 MIR205HG FAM3A CNGA1 ZBTB14 STK10 GCNT2 FKBP15 ITPR2 ZNF507 TRMT10C ENSG00000269026 FOXB2 LEFTY1 GBF1 CDYL CDC42BPA RAF1 ACTRT3 ENSG00000244422 ENSG00000215838 GNPAT ADAT2 IFT56
TXNDC9 OTP FST TTC3 CLDND2 NUP50-DT LPCAT4 NPHP1 MTMR4 ENSG00000255369 SPRED2 ENSG00000259750 DTD1 ATP6AP1-DT CNOT9 ENSG00000249738 PEX6 ADH5 MZF1 PHF21A ICE2P2 NOL7 ZNF302 ARMC9 MGAT4D
ENSG00000216775 DEPDC1-AS1 MLLT6 TMPO-AS1 ENSG00000269388 NUP210L RPL23AP18 FBXL2 TRAPPC14 ENSG00000231188 PRTG ART3 CALHM4 RNU5A-1 AC008443.3 SERBP1 ACSBG1 PLA2G15 APBB1 LINC01770 KANK1 CARNMT1 PRMT3 EEPD1 TBL1X
ABHD14B NDEL1 ZBTB42 TLN2 HID1 SFPQ SIN3A MIR4432HG FBXL4 TBC1D2 CEP20 PXMP4 QTMAN-AS1 ACAD10 ATF3 HAPLN1 SNX8 THUMPD3-AS1 RESF1 ENSG00000269145 PDZD9 ENSG00000243295 IKBKB-DT PDCD6IP ENSG00000231079
RNASEH1-DT AREL1 E2F7 FAM168A PCDH10 HS3ST2 ENSG00000250377 ENSG00000249593 NAMPT-AS1 ENSG00000255533 CDKAL1 GLB1L PIWIL2 C5orf63 POLG TTBK2 GLRX2 LINC02902 LINC03011 TCHP CATSPER4 ACAT2 BCAS3 TMED4 NR6A1
ELMO1 DPPA2 KCNIP4 FARSA ENSG00000276362 AL691403.2 BOP1 C1QBP AKAP6 STUM ENSG00000260173 DLC1 AC005592.1 DUT-AS1 ENSG00000259405 RNF214 NEO1 CGREF1 AC027307.1 RIC8A RUBCN AC006033.2 EN1 ZNHIT2 ZSWIM1
LOC105369306 CSTB RPS15A LINC01465 ARL6IP4 STEAP3 WDR18 APBB1IP TMEM97 LINC02971 RN7SL296P NBEAL2 NAT9 RXRB GDPD1 MED11 LCORL BEX1 VIM-AS1 AKT3 CACNA2D4 KCNK12 AC026585.1 NEUROG2 LOC105377329
AC009495.3 FAM199X PRDX2 NBR2 ENSG00000281311 SLTM GOPC PTMA FAM181B CRIP2 EBP ATP6V0A2 CAPG MTO1 TFDP2 PIEZO2 ZCCHC2 SS18L1 CCDC175 HAUS5-DT ARPIN ETFB AC022613.2 ENSG00000283156 SEPTIN7P8
NBEA ENSG00000259467 LRRIQ1 ST6GALNAC4 LINC01565 SLC26A5-AS1 ENSG00000225511 AL109945.1 CDK11B GNL3 CNDP2 PTOV1-AS1 AMTN SYT1 CASP9 ENSG00000272721 CHRDL2 POLR2K SLC26A11 SIPA1L3 RAB36 BLTP1 ARMH4 ATP6V1G2 ZNF45
RPL21P25 SAP130 DLL4 ENSG00000253917 AC106864.1 ENSG00000267662 RAPGEF4-AS1 AC027682.4 MOCS2-DT ARMC3 SYP TRAV12-1 P3H3 TMEM254 TCEAL7 ENSG00000279259 WDR33 FXR2 ZNF66 AL358613.2 NACA4P AC048383.1 LOC124907978 BTF3 SLC36A4
RNU6ATAC34P AC092720.1 TPRG1 ENSG00000234784 ENSG00000164053 ENSG00000267530 SERAC1 COX5B ATPAF1 TERF2 TIGD3 KISS1R AC073896.4 MIR367 FOXA1 MPPED2 CPEB1 HEXA ARL6IP1 SPATC1L MIR3143 C19orf47 ELP5 ENSG00000261487 SF3B1
LINC01503 TRIM11 CRYM KCTD5 GCM2 PLA2G4C CPD CLDN4 ENSG00000231441 UXS1 GINM1 DNAAF19 PIK3C3 ENSG00000271180 LINC01145 RN7SL176P TBL2 NAV2 NSMCE1 POM121 LINC02955 TENM2 SLC25A13 AL162464.1 RETREG2
ID2-AS1 LINC00161 RUSC1 TMX1 PTGIS LOC105372703 UBE2G1 APAF1 CCDC88C ENSG00000214301 RNF11 AL591742.2 FER1L5 PYDC1 PCNX2 ATF4 TMEM167A STUB1 RRP8 DNAJC8 ITGA2B PPT2 PPARD ZNF260 EED
AC091179.1 AS3MT CCDC33 ELOVL2 ENSG00000234801 GBA1 ZFP69 TASP1 AC009509.2 TM2D1 GRHL2-DT SOBP RAB33A LOC105370532 AL392023.1 ENSG00000244144 ENSG00000272663 DNAAF6 AP2M1 GLS2 AP005203.1 RUSC2 CRY1 ADAMTS12 ENSG00000256164
DOP1A RPLP1 RPS24 RBM14-RBM4 CENPS ENSG00000260450 SPRYD7 LINC01962 BLMH TKT TP53 LY75-CD302 H3C7 LACTB2 ARHGAP45 PCTP PRICKLE1 RRAGC ZNF233 TNKS2-DT SART1 XTBD1 IPO7 CEP135 ZNF585A
SLC22A20P ASAP2 DAP3 ENSG00000166272 CD2AP MTG2 LINC02791 SLC39A6 KCNAB1 SNRNP27 ENSG00000250667 EGLN2 GS1-24F4.2 AC018680.1 RSU1 MARCHF9 TPP2 ENSG00000229106 KLHL25 SPAG6 MIR548AE2 ENSG00000235988 PINX1 UBR3 PRR5
AF111167.1 PATJ HOXA1 RPS17P6 BANP ADAMTSL2 SFTA3 SLCO1B3-SLCO1B7 ZFAND2A VILL IWS1 HDHD2 OSBP2 BMP1 AP003306.1 ENSG00000268858 TRMT44 FIS1 CALM1 IDUA JARID2 PSMD7-DT AJ009632.2 THTPA PPL
MASP1 C2CD5 CHIT1 VIP C1orf116 PLXNA4 SH2B3 TMED9 HDAC6 POU2F3 TXLNGY FUT8 WASF1 ESS2 WDR35-DT ACADL RPS21-DT NENFP3 PLEKHO2 ADAMTS1 AL161937.1 APEH ELN AP002336.1 CFAP53
ZNF570 PON3 CNST RIDA PLA2G6 ENSG00000228143 SLC36A1 LOC100505774 ZUP1 ENSG00000262583 APLF ENSG00000251003 MYO3A PNPLA6 UBA52 KC6 TEX38 POU4F3 GIPC2 YJU2B AC015802.1 CCDC97 CRACD COL6A3 ENSG00000270189
SURF2 DDAH1 TRIM45 MT-TP SCEL-AS1 ENSG00000244668 GLCCI1 SMPD2 SYTL3 ATF6 CAPN15 SUPT20H CDH3 MAGOHB AC034198.2 SHE FAM21EP HYAL2 OLIG2 LUC7L YJU2 OLFML3 CDH20 CCSER2 DUTP3
GALNT6 TIGD6 NDUFS5 SLC7A7 AL160411.1 DUSP7 TXNL1 MTCL1 SAFB MIR6512 CPVL SLC38A1 AC026367.3 AC106870.1 EIF4A3 ADAMTS3 MBTPS1 LINC01603 TGIF2 ATP10B PRIM2 Z97205.2 KBTBD12 NPNT YPEL2
EFCAB10 ENSG00000252993 TRAV36DV7 MIR124-3 MAPK7 RPRD1B H2BC8 GPER1 NCKAP1 USP4 EEF1B2 CCDC112 H1-1 PANK4 AC022523.1 PCBP4 ENSG00000224467 TSPAN15 CSTPP1 EVA1CP1 ADGRV1 MTG1 MTMR14 DUSP13B MRPL50
SARM1 LINC02511 ENSG00000280040 TSNAX-DT LOC105372480 ZNF16 CHRNA4 RNF182 NRG1 ENPP2 ENSG00000256407 RPL13 KDSR ENSG00000256725 AP000781.1 ACSL4 LINC00561 LOC105375875 HSDL2 LOC100288637 AGO4 ENSG00000254791 AC004943.1 RAB2B MED13L
AP3B1 ISCA2 AC026726.1 ZKSCAN1 HAUS8 KPNA3 FAM162A ATL3 PKP2 REEP5 SEC14L1 TGFA CDK6-AS1 VMA22 AC254633.1 CCDC28A-AS1 AC017015.2 BLVRA TMEM72 BMF PSMA2 PABPN1 LOC100419928 HSDL1 ENSG00000279446
RHBDD1 CCDC7 ATG9A LOC107984851 ALDH3A2 HCN4 ZNF420 ABCC13 SCARNA16 TSPAN1 LOC105372988 AC022364.1 CENPW MBD5 ABL2 LINC01152 RPL15 PGAM5 SEMA4G GPALPP1 BMP8B ISL2 TRPC4 EWSR1 KCND1
SH3GLB2 KANSL3 LINC02644 ENSG00000251445 PODNL1 ZNF287 PPM1F CAMLG ENSG00000280530 AL162595.2 ENSG00000264914 SLC17A6 NECTIN3 AL356488.2 CKAP2 PPIAP46 PLIN3 RPS4X CHFR RIBC2 TLR3 ENSG00000242729 TAF6L HPCAL4 AC012313.9
CEP120 LINC01559 LOC105372143 MAGED1 AKAP3 DNAJB5 ENSG00000228814 HIGD2B DDX51 SSR1 PTPRN AC024575.1 EEF1DP6 ENSG00000254702 TANGO6 AGAP2 DSTYK DNAJC25 NPHP4 RUSF1-DT SNORA13 ABCA17P FBXL15 ESPNL MCF2L
ENSG00000268173 HCRTR1 NAGA PLK3 CLN5 RBM33-DT HEATR5A-DT ME3 ENSG00000223653 ENSG00000266282 SMARCE1 FRMD5 TOP1MT LINC01876 LGR4 CPLANE1 ARID4A CCDC30 RBCK1 ZCRB1 TRAJ25 ALKBH3 PRAF2 LRRC1-DT ENSG00000269547
MIR516A1 AC051649.1 PXMP2 SHISAL2B HPCA AHNAK MAN2A2 FAM131C ENSG00000279160 RASL11B ENSG00000261821 FAM184A RNMT PITPNM2 ARHGDIB ENSG00000240875 CHID1 PPHLN1 ANKRD36B ENSG00000206120 MDH2 CT70 ADCY6 FUT9 RNVU1-21
WASL-DT AC107884.2 PRANCR MKNK2 SPOCK1 YIPF1 SNTA1 TRIM39 MAPK4 MRM2 HMCN2 ARL6IP5 ZNF701 SLC6A9 NOL9 EVL NAIF1 AL645939.4 MAT2A PPFIA4 GNPDA2 ENSG00000283263 REST PKHD1L1 C6orf120
OTUD7B CHRNA1 AD000671.3 TTLL11 TECTA ZNF474 JADE1 TOB1-AS1 RBM17 MAPK12 KDM2A CYP2E1 ZNF829 AL157392.5 TWSG1 SLC30A6-DT HES7 MAP1S KRTAP8-1 SEMA3G ENSG00000251118 LFNG OR51M1 ENSG00000279329 AGK-DT
AC110048.2 ERBB4 ENSG00000279983 PLEKHH1 AC008763.1 SLC1A4 ENSG00000237990 SNORA50C MIR3613 AP5B1 BCAN THBS4 GAS1RR ZBTB10 LOC105369728 RRP12 BUD23 RDX DNM3 ARRDC4 AL391704.2 POM121C SOX8 PLCB4 RCL1
NKAIN1 ZNF226 ENSG00000279429 TRUB1 RIF1 SFR1 PSMD5 WDR64 NANOS3 GPR108 APBA1 ADGRB2 TFAP2A AC126177.3 GAR1 TRPM7 MIR3189 MRPL42 TNNT1 GAS8-AS1 ENSG00000282024 SIM1 AC066612.2 FAM193B DAAM2-AS1
GNG2 SETD1A ENSG00000224962 MARCHF6-DT ZSCAN22 ENSG00000215146 ZNF446 LOC105372253 SIAH1 ENSG00000229947 BLTP3A PRRC2C ENSG00000271943 KIAA0825 ENSG00000238166 CCNY ZNF274 DDX19A-DT DERL3 MMP15 ARMC2 CHMP4A VPS36 TSR1 ENSG00000231840
HSPH1 IGFBPL1 GIN1 TIMM23B FIBCD1 ENSG00000236519 TADA3 LETM2 LOC124900436 Y_RNA QSOX1 VKORC1 ZFTA ENSG00000213981 PEAK3 ENSG00000267299 AP2A2 ZNF670-ZNF695 ATXN2L RP2 CFAP418 LINC01305 ZNF510 LCMT1-AS2 TOMM5
WBP11 GPR158 ENSG00000233871 ENSG00000206417 AC112236.2 SIKE1 IFIH1 HARBI1 TENM3 TLCD4-RWDD3 RPL34-DT AC009951.5 ITPR1 AC002480.1 CCNO CLPSL2 ADGRA3 SLC10A2 AC009229.3 KHK CNIH3 ENSG00000264289 GNL2 ST3GAL1 GAPDHP53
RNA5SP498 UCHL3 MDK PSMA3-AS1 ENSG00000213866 RPL30 KDM5B CDC73 ENSG00000236153 EBPL C7 CIPC AC105390.1 CEND1 AC091891.1 DOCK7 TTC39B FMNL3 AC084864.1 DCHS2 GARNL3 EXOSC6 SZT2 RNASE4 FHIP1B
NPTXR ENSG00000145979 PRR29 RNU6-744P ENSG00000249996 WNT10B PSMD3 ROR2 ENSG00000228274 EPC1 CD164 MIR4514 IRAK1BP1 KLHL6 ZNF546 ENSG00000279886 TPGS1 ALDH1A2 RN7SKP11 MIR2113HG MLEC ENSG00000260249 ZNF789 MRPL34 AC114488.3
ENSG00000251675 SOWAHA SLC60A2 ENSG00000235166 RPH3A UBALD1 MGAT1 CHCHD1 HHIPL1 USP7 ABCA4 SIX2 BCL7C FAXC LINC02756 LINC03051 MRPS18C PRPH SYT12 TMT1B ENSG00000267642 TMEM39B ENSG00000258537 KLHL4 LOC124900346
CCNT2 CFAP74 LOC124905119 LINC03017 SUPT4H1 SCAND3-AS1 PSEN1 LMNB1-DT RNF213 CHRM3 NUDT9 DAW1 ZNF354A LINC03062 PPTC7 LRFN2 USP31 BEND4 ENSG00000283010 TLCD5 AC084082.1 PRKAR2A MAFK TSPAN3 MCM8
ENSG00000259943 ENSG00000223797 SDHD RN7SL418P ART5 EPN1 MORF4L2 MAGEL2 ENSG00000268133 ASAH2B C8orf74 C4orf36 MAGI2 SHC1 PRKG1 ENSG00000283208 ST20-MTHFS DQX1 BCCIP TBC1D22B ZNF37BP AC003986.3 ENSG00000273129 AL356489.2 CPLANE2
MIR7-3 ZNF79 ANKRD53 LINC02719 LINC03235 PDZRN4 AL136301.1 MALSU1 HYCC1 OXSM AL161729.1 DHX57 ENSG00000243501 SLC4A8 DZIP1L PGPEP1L SELENOH TBX4 EIF2S2 AC099811.5 PRMT5 FOXO1 CCDC90B ENSG00000250068 GXYLT1
DMXL2 PITX3 CDCP1 ZBTB11 TRBV30 CYP51A1-AS1 AC026202.2 ACACA RN7SL713P AC010333.3 SH2D4A SST TDRKH AC012485.1 PROSER1 NF1 ERAL1 MIR326 BNIP2 KRT223P AC012368.1 LAYN MIR648 EARS2 ERLIN1
BRSK2 ZNF311 CEBPB-AS1 MIR5698 AC108868.2 HAAO PITRM1 ENSG00000260927 URB2 STARD10 ENSG00000270084 MIR4540 GLRA3 PNO1 MKRN2 AP001893.3 ZNF669 RBM23 LOC100419761 ZNF525 NXF4 HEBP2 RAB1A LIAT1 AC107463.1
ARMCX5 ZNF25 TECR AC105935.1 SLITRK1 MUC20 NUB1 MIR4425 EIF2AK3-AS1 ZSCAN16 GMFB NOAZFP PCDH7 ENSG00000262633 ENSG00000259475 TRGV1 RNU2-37P YARS2 GATA4 ADIPOQ-AS1 HEATR5B AGO3 SLC22A11 TPM3P9 NMNAT1
TRAPPC3 SCLT1 RCAN1 PHF6 SLC30A4 TOP6BL AC015468.3 AC099063.1 CAMKV TRAPPC8 HNF1A-AS1 AC104662.2 HSPA12A RNU6-84P LOC124902280 ENSG00000263307 ZNF620 GABRD KCNE3 TOR3A HAND2-AS1 RNU6-276P NUBPL IQSEC3 LOC107984918
MTARC1 AREG ENSG00000216624 TRIM29 ENSG00000249112 C1QL3 OSGEPL1 SNX25 EIPR1 ALKBH1 ANKRD17-DT CC2D1A WDR43 AC134312.6 MFF PCNX1 AC024581.1 DTX4 TLX2 UTS2 CLHC1 SDCBP SLC9A6 WASHC2C MIGA2
PCSK5 PPP1R7 KDM4A CIAO2B ENSG00000250600 UFC1 TBX6 TMEFF2 SLC47A1 POMT2 NHP2 AL022323.3 MTCO1P11 TAX1BP1-AS1 IL6 DNHD1 ENSG00000261848 MT3 MYADM NFYA SLC5A4P1 RNU6-323P CEMIP2 SBNO2 MORC2
PTBP3 SULT1C2 RBMS3-AS3 PGM2 SLC44A1 LETM1 AL132857.1 IGLV6-57 NEUROG2-AS1 PLGRKT SMARCD2 FBXW11 PZP USP35 SPSB1 AC026191.1 PIDD1 FRAS1 LINC02944 ZNF460-AS1 ZNF493 PABIR2 TTC14-DT NEK11 SYT10
LEMD1-DT IFT25 ENSG00000258776 EIF2B4 PLAC8 BOLA3-DT RGS4 RCE1 DCP1B USP28 NHSL1 GNAQ UTP18 ZNF230-DT ENSG00000274396 HS1BP3 EXTL2 LINC02823 ENSG00000272969 PET117 KRTCAP2 NUCB1-AS1 GCAT ENSG00000271380 RPL13AP19
ENSG00000276431 DMRT1 PECAM1 ENSG00000224505 ENSG00000244879 TIAM1-AS1 AC008738.5 NLK ZNF763 AL513211.1 ENSG00000270252 DDX56 ENSG00000255568 GALNT16 ZKSCAN3 MED25 ENSG00000271857 CHD5 MTTP ENSG00000203706 ZNF383 LUC7L2 SHISA5 ENSG00000275038 BRINP3
SYNGR3 ENSG00000251661 OAZ3 ATMIN LPXN ENSG00000276784 CRTAP ENSG00000236894 KSR2 LINC00869 LINC02674 ROMO1 SREK1IP1 ENSG00000239528 FAN1 CAMKK2 RETREG1 YPEL3-DT GSK3A FBXO17 ENSG00000277469 TRAFD1 ENSG00000216519 BCKDHA PPP2R5E
RPL23P11 AL392086.1 ZC3H11A ADAMTS17 NEFL H2BC5 ENSG00000217041 MKNK1 GGCX SMARCA5 NKIRAS1 CIAO2A JPH3 DLGAP4-AS1 ZNF490 MRFAP1 DPY19L1 EPHA2 GPR160 ENSG00000251461 PARD6B PKD1 FANK1 FAM111B ATP1B3
CHILL1 FTCDNL1 ADSS2 LINC03057 OCIAD1 UBE2F-SCLY AC073389.1 TIGD7 PCBP2 MYL5 BDNF ENSG00000261202 ENSG00000259609 PAPPA RC3H1-DT PHOX2B-AS1 AC005606.2 SGCB LRR1 STXBP3 ZNF597 PRPF18 LINC03050 ENSG00000256035 INSR
BIRC6 SAFB2 P4HA1 RRAS ENSG00000228201 AAMP ZNF484 RPL12 DDX28 SLC25A23 RNF225 INTS7 GPATCH2 PTPRK ENSG00000237276 METTL23 CDKN1B SIRT6 ARPC3 MPZL2 PPP1R13B-DT MEIOC P4HB MUC1 ENSG00000269303
ENSG00000247570 ZNF33A CA5B GALE DEMA1 AP001107.3 CACNA1G PARG DPY30 ENSG00000280135 ENSG00000236869 HOXB3 SLC33A2 AC245884.8 WNT2B SNUPN BYSL PRRT2 ZBTB32 ENSG00000276302 TMEM134 MIR4697HG ENSG00000261886 ENSG00000259788 ASL
HDAC8 ZNF827 TEX9 AC004830.2 STAG3L5P AC005224.1 LOC646548 PI16 PGGHG PDE3B ENSG00000254732 ZNF875 KIDINS220 HOXA2 TBC1D17 ENSG00000256966 MTRFR COPA IL6R EWSAT1 GSTK1 DHX34 MIR4770 ENSG00000278324 CFAP410
POLRMT AGPAT5 ZNF808 RNF135 ENSG00000238123 HOXC-AS2 C14orf93 PIGK AC063977.6 CCDC88B NFS1 ELP4 STXBP5 MVD PEX3 KCNB1 SH3D19 LINC02774 AC073263.2 GTF3C3 GIMAP4 SYNM PRICKLE2 LINC01140 HIBADH
AC011498.1 RTL10 PDZD2 RHEB CASZ1 SLC6A20 CFAP65 L3MBTL4 STK40 MORC3 C6orf62 ENSG00000245958 DDA1 UBXN4 RER1 NHS ELOC LRFN5 DPF1 RPS10 ABHD17C GPRC5C RPS8 GLIS2 LOC100289230
GATA6-AS1 ARHGAP44 NR2C1 DOHH CDKL5 ENSG00000267282 SLC5A4-AS1 LOC124900305 AC022113.1 AL118556.1 AC005070.3 AL513327.1 ZNF563 PHIP SRSF1 ILK ZMYM4 RNVU1-26 ENSG00000242136 ACO1 CLVS1 DDI2 PYURF HERPUD1 OSBPL8
MIR4429 RHOBTB3 ENSG00000232951 PLPP6 CNIH2 RPL23A CTSV ZFYVE28 PA2G4 ENSG00000270435 OSCAR PDGFA SLC27A6 FAM151B-DT SRP14-DT SAMTOR ENSG00000259923 COX20 RNU4-2 ENSG00000226912 RNU5A-8P SIL1 LRRC8D ENSG00000254610 ATP5MC1
LOC124903074 BBX KCNQ1DN TXK TRAPPC12 MITD1 RUNX1T1 CAPN1 TCEANC RNF181 DHX40 CD276 RN7SL2 TMEM109 PMVK RSPH9 AHDC1 MIR3150BHG AC098850.2 PWWP3A JRK ENSG00000282988 MIR4756 CFAP95-DT TAS2R7
ZBTB8A THAP11 OPHN1 EOLA1-DT STARD4 EIF4A1 STX18 RNF14 RSRC1 CAPZA1 RAD21 SIAE SSC4D YTHDC2 SNX18 GMPS RAB6C-AS1 RTKN RPIA CRIM1 NAGK CDCA7L METTL17 EHBP1-AS1 EIF4ENIF1
MRPL2 HTR3A ENSG00000253603 SSBP2 ST3GAL2 IPO13 SEC13 ENSG00000278922 P2RX4 KTI12 WDR48 ENSG00000269514 MOAP1 SUFU MANBA BCL6 VMAC LINC00886 AL445190.1 PSD3 TRIM13 FADS2 ENSG00000271949 NUP153 CLEC11A
